Organism: Mus musculus
Source: MSigDB 2026.2.Mm, Mammalian Phenotype Ontology

Members (6):
Amer1, B3glct, Cfap206, E2f5, Ids, Spef2

Set: MP_ENLARGED_NEUROCRANIUM
increased size of the bones of the skull enclosing the brain
Exact source: MP:0030316
